protein ADP-ribosylation (GO:0006471)
Drosophila melanogaster, FlyEnrichr library GO Biological Process GeneRIF Predicted zscore

Set type: genes predicted for the term from their co-expression with genes already linked to it

Genes (37):
Dcr-1 DIP2 Dark mop Sym Sos mTor Ge-1 pod1 Vang Map205 Hem robo1 Pak3 mld babo XNP SMC1 kug hyd Kdm2 enok Src42A Nipped-A Spc105R
trr Rok cnk rod disp kuz msps vimar pds5 kto mei-41 aop
